Organism: Homo sapiens
Source: Harmonizome dataset Pathway Commons Protein-Protein Interactions
Set type: interacting protein
Association: protein-protein associations from low-throughput or high-throughput protein-protein interaction data
Measurement: association by data aggregation

Genes (5):
HNF4A, IST1, MAT2A, MVK, UBC

Set: MAT1A
methionine adenosyltransferase I, alpha. This gene catalyzes a two-step reaction that involves the transfer of the adenosyl moiety of ATP to methionine to form S-adenosylmethionine and tripolyphosphate, which is subsequently cleaved to PPi and Pi. S-adenosylmethionine is the source of methyl groups for most biological methylations. The encoded protein is found as a homotetramer (MAT I) or a homodimer (MAT III) whereas a third form, MAT II (gamma), is encoded by the MAT2A gene. Mutations in this gene are associated with methionine adenosyltransferase deficiency. [provided by RefSeq, Jul 2008] (NCBI Entrez Gene Database, 4143)
Link: http://www.ncbi.nlm.nih.gov/gene/4143
